# Increased intramyocellular lipid droplets

Organism: Homo sapiens
Source: Human Phenotype Ontology gene annotations

An abnormal increase in intracellular lipid droplets In a muscle. The number and size of these drops can increase with somd disorders of lipid metabolism affecting muscle. See PMID 20691590 for histological images.

Genes with this phenotype in their diseases (30):
- SURF1 (SURF1 cytochrome c oxidase assembly factor): mitochondrial complex IV deficiency, nuclear type 1 (OMIM:220110)
- CACNA1S (calcium voltage-gated channel subunit alpha1 S): Hypokalemic periodic paralysis (ORPHA:681, very frequent); Thyrotoxic periodic paralysis (ORPHA:79102, very frequent)
- SUCLG1 (succinate-CoA ligase GDP/ADP-forming subunit alpha): Fatal infantile lactic acidosis with methylmalonic aciduria (ORPHA:17, occasional)
- ISCU (iron-sulfur cluster assembly enzyme): hereditary myopathy with lactic acidosis due to ISCU deficiency (OMIM:255125)
- KCNJ18 (potassium inwardly rectifying channel subfamily J member 18): Thyrotoxic periodic paralysis (ORPHA:79102, very frequent)
- COX6A2 (cytochrome c oxidase subunit 6A2): mitochondrial complex IV deficiency, nuclear type 18 (OMIM:619062, 2/2)
- MSTO1 (misato mitochondrial distribution and morphology regulator 1): Mitochondrial myopathy-cerebellar ataxia-pigmentary retinopathy syndrome (ORPHA:502423, frequent)
- HMGCR (3-hydroxy-3-methylglutaryl-CoA reductase): muscular dystrophy, limb-girdle, autosomal recessive 28 (OMIM:620375, 1/3)
- MT-TS1 (mitochondrially encoded tRNA serine 1 (UCN)): mitochondrial complex IV deficiency, nuclear type 1 (OMIM:220110)
- COX15 (cytochrome c oxidase assembly factor COX15): mitochondrial complex IV deficiency, nuclear type 1 (OMIM:220110)
- COQ8A (coenzyme Q8A): autosomal recessive ataxia due to ubiquinone deficiency (OMIM:612016, 1/1)
- AFG3L2 (AFG3 like matrix AAA peptidase subunit 2): spastic ataxia 5 (OMIM:614487)
- FASTKD2 (FASTK mitochondrial RNA regulator 2): mitochondrial complex IV deficiency, nuclear type 1 (OMIM:220110)
- NDUFS4 (NADH:ubiquinone oxidoreductase subunit S4): mitochondrial complex I deficiency, nuclear type 1 (OMIM:252010, 2/3)
- SCO2 (synthesis of cytochrome C oxidase 2): mitochondrial complex IV deficiency, nuclear type 1 (OMIM:220110)
- ABHD5 (abhydrolase domain containing 5, lysophosphatidic acid acyltransferase): Neutral lipid storage disease with ichthyosis (ORPHA:98907, frequent)
- MIPEP (mitochondrial intermediate peptidase): lethal left ventricular non-compaction-seizures-hypotonia-cataract-developmental delay syndrome (OMIM:617228, 3/3)
- COX6B1 (cytochrome c oxidase subunit 6B1): mitochondrial complex IV deficiency, nuclear type 1 (OMIM:220110)
- PNPLA2 (patatin like domain 2, triacylglycerol lipase): Neutral lipid storage disease with myopathy (ORPHA:98908, very frequent)
- GABRA3 (gamma-aminobutyric acid type A receptor subunit alpha3): Thyrotoxic periodic paralysis (ORPHA:79102, very frequent)
- TACO1 (translational activator of cytochrome c oxidase I): mitochondrial complex IV deficiency, nuclear type 1 (OMIM:220110)
- COXFA4 (cytochrome c oxidase associated subunit FA4): mitochondrial complex IV deficiency, nuclear type 21 (OMIM:619065, 3/3)
- COX10 (cytochrome c oxidase assembly factor heme A:farnesyltransferase COX10): mitochondrial complex IV deficiency, nuclear type 1 (OMIM:220110)
- SDHA (succinate dehydrogenase complex flavoprotein subunit A): mitochondrial complex II deficiency, nuclear type 1 (OMIM:252011)
- CHCHD10 (coiled-coil-helix-coiled-coil-helix domain containing 10): Autosomal dominant mitochondrial myopathy with exercise intolerance (ORPHA:457050, frequent)
- KCNE3 (potassium voltage-gated channel subfamily E regulatory subunit 3): Hypokalemic periodic paralysis (ORPHA:681, very frequent)
- MT-TN (mitochondrially encoded tRNA asparagine): mitochondrial complex IV deficiency, nuclear type 1 (OMIM:220110)
- SCN4A (sodium voltage-gated channel alpha subunit 4): Hypokalemic periodic paralysis (ORPHA:681, very frequent)
- STAC3 (SH3 and cysteine rich domain 3): Bailey-Bloch congenital myopathy (OMIM:255995, 1/1)
- SCO1 (synthesis of cytochrome C oxidase 1): mitochondrial complex IV deficiency, nuclear type 1 (OMIM:220110)

Identifier: HP:0012240
Parent terms: is a Increased muscle lipid content
